# chr3 17402762 17419220

Organism: Arabidopsis thaliana
Source: miEAA, miRBase Cluster precursor

microRNAs (2):
ath-MIR2933b, ath-MIR5645a
